Organism: Homo sapiens
Source: Harmonizome dataset GO Biological Process Annotations 2023
Set type: biological process
Association: gene-biological process associations from curated gene annotations
Measurement: association by literature curation

Genes (18):
MBD2, SIRT1, LOC729458, MBD3, HELLS, HDAC1, SMARCA5, SUV39H1, MBD3L5, MBD3L2, MBD3L3, BAZ2A, MBD3L4, TEX15, SIRT2, BEND3, RRP8, MBD3L1

Gene set: facultative heterochromatin formation
Link: http://amigo.geneontology.org/amigo/term/GO_0140718
